Organism: Homo sapiens
Source: Enrichr library DisGeNET
Set type: genes associated with a disease
Resource: https://www.disgenet.org

Genes (47):
- SEPTIN9
- AIP (AHR interacting HSP90 co-chaperone)
- ALAD (aminolevulinate dehydratase)
- AMN (amnion associated transmembrane protein)
- APP (amyloid beta precursor protein)
- ATL1 (atlastin GTPase 1)
- ATP1A1 (ATPase Na+/K+ transporting subunit alpha 1)
- CACNA1A (calcium voltage-gated channel subunit alpha1 A)
- CALR (calreticulin)
- CAPN3 (calpain 3)
- CASR (calcium sensing receptor)
- CBLIF (cobalamin binding intrinsic factor)
- CTDP1 (CTD phosphatase 1)
- CUBN (cubilin)
- DNAH8 (dynein axonemal heavy chain 8)
- FKRP (fukutin related protein)
- GBE1 (1,4-alpha-glucan branching enzyme 1)
- GJB1 (gap junction protein beta 1)
- GLA (galactosidase alpha)
- GNA11 (G protein subunit alpha 11)
- GPR101 (G protein-coupled receptor 101)
- GSTP1 (glutathione S-transferase pi 1)
- HBB (hemoglobin subunit beta)
- HMBS (hydroxymethylbilane synthase)
- INS (insulin)
- JAK2 (Janus kinase 2)
- KCNJ1 (potassium inwardly rectifying channel subfamily J member 1)
- LIFR (LIF receptor subunit alpha)
- LYST (lysosomal trafficking regulator)
- MFN2 (mitofusin 2)
- MPL (MPL proto-oncogene, thrombopoietin receptor)
- MTHFR (methylenetetrahydrofolate reductase)
- OPA3 (outer mitochondrial membrane lipid metabolism regulator OPA3)
- PMP22 (peripheral myelin protein 22)
- POLG (DNA polymerase gamma, catalytic subunit)
- PRRT2 (proline rich transmembrane protein 2)
- RRM2B (ribonucleotide reductase regulatory TP53 inducible subunit M2B)
- SERPING1 (serpin family G member 1)
- SH2B3 (SH2B adaptor protein 3)
- SLC12A1 (solute carrier family 12 member 1)
- SLC12A3 (solute carrier family 12 member 3)
- SLC19A2 (solute carrier family 19 member 2)
- SLC2A1 (solute carrier family 2 member 1)
- TET2 (tet methylcytosine dioxygenase 2)
- THPO (thrombopoietin)
- TP53 (tumor protein p53)
- TYMP (thymidine phosphorylase)

Gene list: Paresthesia
